VPS37A (Homo sapiens): relations recorded in curated interaction databases

VPS37A interacts with ALG2 (BioGRID) [PMID 16004603]; APP (BioGRID) [PMID 21832049]; ARRDC1 (IntAct/BioGRID) [PMID 26186194, 28514442, 33961781]; ATXN3 (IntAct) [PMID 32814053]; COPA (BioGRID) [PMID 35271311]; DMWD (IntAct) [PMID 32814053]; FGFR3 (IntAct) [PMID 32814053]; GDAP1 (IntAct) [PMID 32814053]; GRN (IntAct) [PMID 32814053]; GSN (IntAct) [PMID 32814053]; HDGFL3 (BioGRID) [PMID 33961781]; HGS (HPRD) [PMID 15240819]; HNRNPL (BioGRID) [PMID 28611215]; HRAS (IntAct) [PMID 32814053]; HTRA2 (IntAct) [PMID 32814053]; HTT (IntAct) [PMID 32814053]; INS (BioGRID) [PMID 32457219]; JPH3 (IntAct) [PMID 32814053]; KDM1A (IntAct/BioGRID) [PMID 23455924]; KIF1B (IntAct) [PMID 32814053]; KLF11 (IntAct) [PMID 32814053]; MVB12A (BioGRID) [PMID 20654576, 35831314]; MVB12B (BioGRID) [PMID 20654576]; NF2 (IntAct) [PMID 32814053]; NUP58 (IntAct) [PMID 32814053].
VPS37A interacts with OPTN (BioGRID) [PMID 31723608]; PDLIM7 (IntAct) [PMID 28514442]; PHF2 (BioGRID) [PMID 33961781]; PML (BioGRID) [PMID 34795231]; PRKN (BioGRID) [PMID 35256949]; PRNP (BioGRID) [PMID 36543142]; PRPS1 (IntAct) [PMID 32814053]; RBM14 (BioGRID) [PMID 33961781]; RIGI (BioGRID) [PMID 32513696]; RNF11 (IntAct) [PMID 32814053]; S1PR1 (BioGRID) [PMID 33961781]; SPRED1 (IntAct) [PMID 32814053]; TARDBP (IntAct) [PMID 32814053]; TIPARP (BioGRID) [PMID 35439318]; TNIP2 (IntAct/BioGRID) [PMID 27609421, 30561431]; TRIM42 (IntAct/BioGRID) [PMID 25416956]; TRIM55 (BioGRID) [PMID 31391242]; TRIM63 (BioGRID) [PMID 31391242]; TSC1 (IntAct) [PMID 32814053]; TSG101 (BIND/IntAct/BioGRID/HPRD) [PMID 15218037, 15240819, 15604093, 21757351, 22405001, 24284069 and 7 more]; UBAP1 (IntAct/BioGRID) [PMID 21757351, 22405001, 24284069, 28514442, 31203368, 33961781]; UBC (BioGRID) [PMID 28190767]; UBQLN2 (BioGRID) [PMID 33277362]; VPS28 (IntAct/BioGRID/HPRD) [PMID 15240819, 21757351, 26186194, 28514442, 31519728, 33961781 and 2 more]; WFS1 (IntAct) [PMID 32814053].
VPS37A interacts with XPO1 (BioGRID) [PMID 26673895]; ZFYVE16 (BioGRID) [PMID 34761192].
VPS37A is in a complex with MVB12A (IntAct) [PMID 14681455, 17145965, 18005716, 32424346]; MVB12B (IntAct) [PMID 14681455, 17145965, 18005716, 32424346]; TSG101 (IntAct) [PMID 14681455, 17145965, 18005716, 21757351, 22405001, 32424346]; UBAP1 (IntAct) [PMID 14681455, 17145965, 18005716, 21757351, 22405001, 32424346]; VPS28 (IntAct) [PMID 14681455, 17145965, 18005716, 21757351, 22405001, 32424346].